# Scrub Typhus

Organism: Homo sapiens
Source: Harmonizome dataset DisGeNET Gene-Disease Associations
Set type: disease
Association: gene-disease associations curated from genetic association studies
Measurement: genetic association by data aggregation from genome-wide association and other genetic association studies

A typhus that has_material_basis_in Orientia tsutsugamushi, which is transmitted_by trombiculid mites (Leptotrombidium deliense). The infection has_symptom fever, has_symptom headache, has_symptom muscle pain, has_symptom cough, has_symptom maculopapular rash, has_symptom eschar, has_symptom splenomegaly and has_symptom lymphadenopathy. (Human Disease Ontology, DOID_13371)

Genes (57):
ACKR5, AHSA1, AIMP2, ALB, ATG3, CCL2, COPB2, CRK, CRP, CSF2, CXCL2, EMD, F2, FOS, FOSB, GAPDH, GNLY, GORASP1, GPT, GRAP2, HAVCR1, HBEGF, HLA-A, HLA-C, HMGB1,
HSPA14, HSPD1, HTRA1, IFNA1, IFNA13, IFNB1, IFNG, IL10, IL1B, IL6, JUN, JUNB, JUND, LAMC2, LCN2, LRSAM1, MAPK1, MAPK14, NLRC5, POLDIP2, PPP1R42, PRDX2, RELA, RNF19A, SLC25A10,
SYT1, TLR2, TLR4, TNF, VWF, WNK1, XPO1

Link: https://www.disgenet.org/browser/0/1/0/C0036472
